Gene list: Sars-Cov-2-S4-2-Up Calcipotriene
Species: Homo sapiens
Database: Enrichr library Enrichr Users Contributed Lists 2020
Set type: gene lists contributed by users
Resource: https://maayanlab.cloud/Enrichr

Down-regulated or lower (68):
ZC3H18, GRN, BCL3, DDX54, SFN, DHX30, CAPN1, PAF1, PPP1R15A, FAM89B, SLCO2B1, PPP1CA, PPP6R1, STX4, LDLR, AP1B1, RUVBL2, SQSTM1, ZMIZ1, ATP13A1, FAM50A, STK25, CCS, KLC2, PUF60,
NOSIP, ASL, CAPG, FLII, RHOC, RRBP1, JUP, ECH1, EIF3G, AP3D1, SART1, ETFB, FSTL3, CD68, EIF4G1, TOM1, IRF3, GAA, ACTN4, BCKDHA, GSDMD, BLVRB, NUCB1, PFKL, FARSA,
KRT8, PRKCSH, PRRC2A, PTOV1, EEF2, CTSD, FOXP4, VTN, DPP3, G6PD, TGM2, TKT, KIF1C, AIP, POR, PRPF6, PLXNB2, UBXN6
